Organism: Homo sapiens
Source: Enrichr library Rare Diseases GeneRIF ARCHS4 Predictions
Set type: genes associated with a disease
Resource: https://www.ncbi.nlm.nih.gov/gene/about-generif

Genes (200):
ACP5, ACSL1, ADA2, ADAM8, ADGRE2, ADORA2A, AMPD3, AOAH, AP5B1, APOBR, AQP9, ARAP1, ARHGAP27, ARHGAP30, ARRB2, BCL3, C1QA, C1QC, C3AR1, C5AR1, CAPG, CASP4, CASP5, CCR1, CCR5,
CCRL2, CD14, CD163, CD274, CD4, CD40, CD53, CD68, CD86, CEBPB, CHST11, CLEC4E, CREG1, CSF1R, CSF2RB, CTSB, CTSS, CTSZ, CXCL16, CXCL3, CYBA, CYBB, CYTH1, CYTH4, DHX58,
EFHD2, EHD1, ELF4, ELL, EMILIN2, FCER1G, FCGRT, FERMT3, FGR, FLVCR2, FMNL1, FTL, GBP2, GMIP, GNAI2, GPR132, GPR84, GPSM3, GRAMD1A, GRN, HCK, HCLS1, HELZ2, HK3, HLA-A,
HLA-B, HLA-E, ICAM1, IFI30, IFNGR2, IL10RA, IL15RA, IL17RA, IL1RN, IL6R, IRAK2, IRF1, IRF5, ITGAM, ITGAX, LACTB, LAPTM5, LCP1, LCP2, LGALS9, LILRA6, LILRB1, LILRB2, LILRB3, LILRB4,
LILRB5, LITAF, LRRC25, LSP1, LYN, MAN2B1, MAP2K3, METRNL, MGAT1, MMP19, MOB3C, MPEG1, MSC, MX2, MYD88, MYO9B, NADK, NCF1, NCF1B, NCF1C, NCF2, NCF4, NCKAP1L, NFKB1, NFKB2,
NFKBIE, NINJ1, NOD2, NPL, OASL, OGFR, OSCAR, PARP12, PFKFB3, PIK3AP1, PIK3R5, PILRA, PIM3, PLAUR, PLEKHO1, PLEKHO2, PPM1M, PPP1R18, PRKCD, PSAP, PTAFR, PTPRE, RAB7B, RASSF5, RELB,
RHOG, RIN3, RNF19B, RPS6KA1, SBNO2, SECTM1, SIGLEC1, SIGLEC9, SIRPA, SLAMF7, SLC15A3, SLC2A6, SLC43A2, SMAP2, SOCS3, SOD2, SPHK1, SPI1, SQOR, SRC, STAB1, STAT5A, STAT6, STK40, STX11,
STXBP2, TAP1, TBXAS1, TCIRG1, THEMIS2, TICAM1, TLR2, TLR8, TMEM127, TNF, TNFAIP2, TNFAIP8, TNFRSF14, TNFRSF1B, TNIP1, TOM1, TRAF1, TRIM25, TYMP, TYROBP, UNC93B1, VASP, VAV1, WAS, ZC3H12A

Set: Tuberculosis
